# protein homodimerization activity (GO:0042803) (part 1 of 2)

Organism: Homo sapiens
Source: miEAA, GO Annotations indirect mature

microRNAs (2353):
hsa-let-7a-2-3p, hsa-let-7a-3p, hsa-let-7a-5p, hsa-let-7b-3p, hsa-let-7b-5p, hsa-let-7c-3p, hsa-let-7c-5p, hsa-let-7d-3p, hsa-let-7d-5p, hsa-let-7e-5p, hsa-let-7f-1-3p, hsa-let-7f-2-3p, hsa-let-7f-5p, hsa-let-7g-3p, hsa-let-7g-5p, hsa-let-7i-5p, hsa-miR-1-3p, hsa-miR-1-5p, hsa-miR-100-3p, hsa-miR-100-5p, hsa-miR-101-3p, hsa-miR-101-5p, hsa-miR-103a-2-5p, hsa-miR-103a-3p, hsa-miR-103b,
hsa-miR-105-5p, hsa-miR-106a-3p, hsa-miR-106a-5p, hsa-miR-106b-3p, hsa-miR-106b-5p, hsa-miR-107, hsa-miR-10a-3p, hsa-miR-10a-5p, hsa-miR-10b-3p, hsa-miR-10b-5p, hsa-miR-1178-3p, hsa-miR-1178-5p, hsa-miR-1179, hsa-miR-1180-3p, hsa-miR-1180-5p, hsa-miR-1181, hsa-miR-1182, hsa-miR-1183, hsa-miR-1184, hsa-miR-1185-1-3p, hsa-miR-1185-2-3p, hsa-miR-1185-5p, hsa-miR-1193, hsa-miR-1197, hsa-miR-1199-3p,
hsa-miR-1200, hsa-miR-1202, hsa-miR-1205, hsa-miR-1206, hsa-miR-1207-3p, hsa-miR-1207-5p, hsa-miR-1208, hsa-miR-122-3p, hsa-miR-122-5p, hsa-miR-1224-3p, hsa-miR-1224-5p, hsa-miR-1225-3p, hsa-miR-1225-5p, hsa-miR-1226-3p, hsa-miR-1226-5p, hsa-miR-1227-3p, hsa-miR-1227-5p, hsa-miR-1228-3p, hsa-miR-1228-5p, hsa-miR-1229-3p, hsa-miR-1229-5p, hsa-miR-122b-3p, hsa-miR-122b-5p, hsa-miR-1231, hsa-miR-1233-3p,
hsa-miR-1233-5p, hsa-miR-1234-3p, hsa-miR-1236-3p, hsa-miR-1236-5p, hsa-miR-1237-3p, hsa-miR-1237-5p, hsa-miR-1238-3p, hsa-miR-1238-5p, hsa-miR-124-3p, hsa-miR-124-5p, hsa-miR-1243, hsa-miR-1244, hsa-miR-1245a, hsa-miR-1245b-3p, hsa-miR-1245b-5p, hsa-miR-1246, hsa-miR-1247-3p, hsa-miR-1247-5p, hsa-miR-1248, hsa-miR-1249-5p, hsa-miR-1250-3p, hsa-miR-1250-5p, hsa-miR-1251-3p, hsa-miR-1251-5p, hsa-miR-1252-3p,
hsa-miR-1252-5p, hsa-miR-1253, hsa-miR-1255a, hsa-miR-1255b-2-3p, hsa-miR-1255b-5p, hsa-miR-1256, hsa-miR-1257, hsa-miR-1258, hsa-miR-125a-3p, hsa-miR-125a-5p, hsa-miR-125b-2-3p, hsa-miR-125b-5p, hsa-miR-126-3p, hsa-miR-126-5p, hsa-miR-1260a, hsa-miR-1260b, hsa-miR-1261, hsa-miR-1262, hsa-miR-1264, hsa-miR-1265, hsa-miR-1266-3p, hsa-miR-1266-5p, hsa-miR-1267, hsa-miR-1268a, hsa-miR-1269a,
hsa-miR-127-3p, hsa-miR-127-5p, hsa-miR-1270, hsa-miR-1271-3p, hsa-miR-1271-5p, hsa-miR-1272, hsa-miR-1273c, hsa-miR-1273h-3p, hsa-miR-1273h-5p, hsa-miR-1275, hsa-miR-1276, hsa-miR-1277-3p, hsa-miR-1277-5p, hsa-miR-1278, hsa-miR-1279, hsa-miR-128-1-5p, hsa-miR-128-2-5p, hsa-miR-128-3p, hsa-miR-1281, hsa-miR-1283, hsa-miR-1284, hsa-miR-1285-3p, hsa-miR-1285-5p, hsa-miR-1286, hsa-miR-1287-3p,
hsa-miR-1287-5p, hsa-miR-1288-3p, hsa-miR-1288-5p, hsa-miR-1289, hsa-miR-129-1-3p, hsa-miR-129-2-3p, hsa-miR-129-5p, hsa-miR-1290, hsa-miR-1291, hsa-miR-1292-3p, hsa-miR-1292-5p, hsa-miR-1293, hsa-miR-1294, hsa-miR-1295a, hsa-miR-1295b-3p, hsa-miR-1295b-5p, hsa-miR-1296-3p, hsa-miR-1296-5p, hsa-miR-1297, hsa-miR-1298-3p, hsa-miR-1298-5p, hsa-miR-1299, hsa-miR-1301-3p, hsa-miR-1301-5p, hsa-miR-1302,
hsa-miR-1303, hsa-miR-1304-3p, hsa-miR-1304-5p, hsa-miR-1305, hsa-miR-1306-5p, hsa-miR-1307-3p, hsa-miR-130a-3p, hsa-miR-130a-5p, hsa-miR-130b-3p, hsa-miR-130b-5p, hsa-miR-132-3p, hsa-miR-132-5p, hsa-miR-1321, hsa-miR-1322, hsa-miR-1323, hsa-miR-1324, hsa-miR-133a-3p, hsa-miR-133a-5p, hsa-miR-133b, hsa-miR-134-3p, hsa-miR-134-5p, hsa-miR-1343-3p, hsa-miR-1343-5p, hsa-miR-135a-3p, hsa-miR-135a-5p,
hsa-miR-135b-3p, hsa-miR-135b-5p, hsa-miR-136-3p, hsa-miR-136-5p, hsa-miR-137-3p, hsa-miR-138-1-3p, hsa-miR-138-2-3p, hsa-miR-138-5p, hsa-miR-139-3p, hsa-miR-139-5p, hsa-miR-140-3p, hsa-miR-140-5p, hsa-miR-141-3p, hsa-miR-141-5p, hsa-miR-142-3p, hsa-miR-142-5p, hsa-miR-143-3p, hsa-miR-143-5p, hsa-miR-144-3p, hsa-miR-144-5p, hsa-miR-145-3p, hsa-miR-145-5p, hsa-miR-1468-3p, hsa-miR-1469, hsa-miR-146a-3p,
hsa-miR-146a-5p, hsa-miR-146b-3p, hsa-miR-146b-5p, hsa-miR-1470, hsa-miR-147a, hsa-miR-147b-3p, hsa-miR-148a-3p, hsa-miR-148a-5p, hsa-miR-148b-3p, hsa-miR-148b-5p, hsa-miR-149-3p, hsa-miR-149-5p, hsa-miR-150-5p, hsa-miR-151a-3p, hsa-miR-151a-5p, hsa-miR-151b, hsa-miR-152-3p, hsa-miR-152-5p, hsa-miR-153-3p, hsa-miR-153-5p, hsa-miR-1537-3p, hsa-miR-1538, hsa-miR-154-3p, hsa-miR-154-5p, hsa-miR-155-3p,
hsa-miR-155-5p, hsa-miR-1587, hsa-miR-15a-3p, hsa-miR-15a-5p, hsa-miR-15b-3p, hsa-miR-15b-5p, hsa-miR-16-1-3p, hsa-miR-16-2-3p, hsa-miR-16-5p, hsa-miR-17-3p, hsa-miR-17-5p, hsa-miR-181a-2-3p, hsa-miR-181a-5p, hsa-miR-181b-2-3p, hsa-miR-181b-3p, hsa-miR-181b-5p, hsa-miR-181c-5p, hsa-miR-181d-3p, hsa-miR-181d-5p, hsa-miR-182-3p, hsa-miR-182-5p, hsa-miR-1825, hsa-miR-1827, hsa-miR-183-3p, hsa-miR-183-5p,
hsa-miR-184, hsa-miR-185-3p, hsa-miR-185-5p, hsa-miR-186-3p, hsa-miR-186-5p, hsa-miR-187-5p, hsa-miR-188-3p, hsa-miR-188-5p, hsa-miR-18a-3p, hsa-miR-18a-5p, hsa-miR-18b-3p, hsa-miR-18b-5p, hsa-miR-1908-3p, hsa-miR-1908-5p, hsa-miR-1909-3p, hsa-miR-1909-5p, hsa-miR-190a-3p, hsa-miR-190a-5p, hsa-miR-190b-5p, hsa-miR-191-3p, hsa-miR-191-5p, hsa-miR-1910-3p, hsa-miR-1910-5p, hsa-miR-1911-3p, hsa-miR-1911-5p,
hsa-miR-1912-3p, hsa-miR-1913, hsa-miR-1914-3p, hsa-miR-1914-5p, hsa-miR-1915-3p, hsa-miR-1915-5p, hsa-miR-192-3p, hsa-miR-192-5p, hsa-miR-193a-3p, hsa-miR-193a-5p, hsa-miR-193b-3p, hsa-miR-193b-5p, hsa-miR-194-3p, hsa-miR-194-5p, hsa-miR-195-3p, hsa-miR-195-5p, hsa-miR-196a-3p, hsa-miR-196a-5p, hsa-miR-196b-3p, hsa-miR-196b-5p, hsa-miR-197-3p, hsa-miR-197-5p, hsa-miR-1972, hsa-miR-1976, hsa-miR-198,
hsa-miR-199a-3p, hsa-miR-199a-5p, hsa-miR-199b-3p, hsa-miR-199b-5p, hsa-miR-19a-3p, hsa-miR-19a-5p, hsa-miR-19b-1-5p, hsa-miR-19b-2-5p, hsa-miR-19b-3p, hsa-miR-200a-3p, hsa-miR-200a-5p, hsa-miR-200b-3p, hsa-miR-200b-5p, hsa-miR-200c-3p, hsa-miR-200c-5p, hsa-miR-202-3p, hsa-miR-202-5p, hsa-miR-203a-3p, hsa-miR-203a-5p, hsa-miR-203b-3p, hsa-miR-203b-5p, hsa-miR-204-3p, hsa-miR-204-5p, hsa-miR-205-3p, hsa-miR-205-5p,
hsa-miR-2052, hsa-miR-2053, hsa-miR-2054, hsa-miR-206, hsa-miR-208a-3p, hsa-miR-208a-5p, hsa-miR-208b-5p, hsa-miR-20a-3p, hsa-miR-20a-5p, hsa-miR-20b-3p, hsa-miR-20b-5p, hsa-miR-21-3p, hsa-miR-21-5p, hsa-miR-210-3p, hsa-miR-210-5p, hsa-miR-211-3p, hsa-miR-211-5p, hsa-miR-2110, hsa-miR-2113, hsa-miR-2114-3p, hsa-miR-2114-5p, hsa-miR-2115-3p, hsa-miR-2115-5p, hsa-miR-2116-3p, hsa-miR-2116-5p,
hsa-miR-2117, hsa-miR-212-3p, hsa-miR-212-5p, hsa-miR-214-3p, hsa-miR-214-5p, hsa-miR-215-3p, hsa-miR-215-5p, hsa-miR-216a-3p, hsa-miR-216a-5p, hsa-miR-216b-3p, hsa-miR-216b-5p, hsa-miR-217-5p, hsa-miR-218-1-3p, hsa-miR-218-2-3p, hsa-miR-218-5p, hsa-miR-219a-1-3p, hsa-miR-219a-2-3p, hsa-miR-219a-5p, hsa-miR-219b-3p, hsa-miR-22-3p, hsa-miR-22-5p, hsa-miR-221-3p, hsa-miR-221-5p, hsa-miR-222-3p, hsa-miR-222-5p,
hsa-miR-223-3p, hsa-miR-223-5p, hsa-miR-224-3p, hsa-miR-224-5p, hsa-miR-2276-3p, hsa-miR-2276-5p, hsa-miR-2277-3p, hsa-miR-2278, hsa-miR-2355-5p, hsa-miR-2392, hsa-miR-23a-3p, hsa-miR-23a-5p, hsa-miR-23b-3p, hsa-miR-23b-5p, hsa-miR-23c, hsa-miR-24-1-5p, hsa-miR-24-2-5p, hsa-miR-24-3p, hsa-miR-2467-3p, hsa-miR-2467-5p, hsa-miR-25-3p, hsa-miR-25-5p, hsa-miR-2681-3p, hsa-miR-2681-5p, hsa-miR-2682-3p,
hsa-miR-2682-5p, hsa-miR-26a-1-3p, hsa-miR-26a-2-3p, hsa-miR-26a-5p, hsa-miR-26b-3p, hsa-miR-26b-5p, hsa-miR-27a-3p, hsa-miR-27a-5p, hsa-miR-27b-3p, hsa-miR-27b-5p, hsa-miR-28-3p, hsa-miR-28-5p, hsa-miR-2861, hsa-miR-2909, hsa-miR-296-3p, hsa-miR-296-5p, hsa-miR-297, hsa-miR-298, hsa-miR-299-3p, hsa-miR-29a-3p, hsa-miR-29a-5p, hsa-miR-29b-1-5p, hsa-miR-29b-2-5p, hsa-miR-29b-3p, hsa-miR-29c-3p,
hsa-miR-300, hsa-miR-301a-3p, hsa-miR-301a-5p, hsa-miR-301b-3p, hsa-miR-301b-5p, hsa-miR-302a-3p, hsa-miR-302a-5p, hsa-miR-302b-3p, hsa-miR-302b-5p, hsa-miR-302c-3p, hsa-miR-302c-5p, hsa-miR-302d-3p, hsa-miR-302d-5p, hsa-miR-302e, hsa-miR-302f, hsa-miR-3064-3p, hsa-miR-3064-5p, hsa-miR-3065-3p, hsa-miR-3065-5p, hsa-miR-3074-3p, hsa-miR-3074-5p, hsa-miR-30a-3p, hsa-miR-30a-5p, hsa-miR-30b-3p, hsa-miR-30b-5p,
hsa-miR-30c-1-3p, hsa-miR-30c-2-3p, hsa-miR-30c-5p, hsa-miR-30d-3p, hsa-miR-30d-5p, hsa-miR-30e-3p, hsa-miR-30e-5p, hsa-miR-31-3p, hsa-miR-31-5p, hsa-miR-3115, hsa-miR-3116, hsa-miR-3117-3p, hsa-miR-3117-5p, hsa-miR-3118, hsa-miR-3120-3p, hsa-miR-3120-5p, hsa-miR-3121-3p, hsa-miR-3121-5p, hsa-miR-3122, hsa-miR-3123, hsa-miR-3124-3p, hsa-miR-3125, hsa-miR-3126-3p, hsa-miR-3126-5p, hsa-miR-3127-3p,
hsa-miR-3127-5p, hsa-miR-3128, hsa-miR-3129-3p, hsa-miR-3129-5p, hsa-miR-3130-3p, hsa-miR-3130-5p, hsa-miR-3132, hsa-miR-3133, hsa-miR-3134, hsa-miR-3135a, hsa-miR-3135b, hsa-miR-3136-3p, hsa-miR-3136-5p, hsa-miR-3137, hsa-miR-3138, hsa-miR-3139, hsa-miR-3140-3p, hsa-miR-3140-5p, hsa-miR-3142, hsa-miR-3143, hsa-miR-3144-3p, hsa-miR-3144-5p, hsa-miR-3145-3p, hsa-miR-3145-5p, hsa-miR-3147,
hsa-miR-3148, hsa-miR-3149, hsa-miR-3150a-3p, hsa-miR-3150b-3p, hsa-miR-3151-3p, hsa-miR-3151-5p, hsa-miR-3152-3p, hsa-miR-3152-5p, hsa-miR-3153, hsa-miR-3154, hsa-miR-3155a, hsa-miR-3155b, hsa-miR-3156-3p, hsa-miR-3156-5p, hsa-miR-3157-3p, hsa-miR-3157-5p, hsa-miR-3158-3p, hsa-miR-3158-5p, hsa-miR-3159, hsa-miR-3160-3p, hsa-miR-3160-5p, hsa-miR-3161, hsa-miR-3162-3p, hsa-miR-3162-5p, hsa-miR-3163,
hsa-miR-3164, hsa-miR-3165, hsa-miR-3167, hsa-miR-3168, hsa-miR-3169, hsa-miR-3170, hsa-miR-3171, hsa-miR-3173-3p, hsa-miR-3173-5p, hsa-miR-3174, hsa-miR-3175, hsa-miR-3176, hsa-miR-3177-3p, hsa-miR-3177-5p, hsa-miR-3178, hsa-miR-3179, hsa-miR-3180, hsa-miR-3180-3p, hsa-miR-3180-5p, hsa-miR-3182, hsa-miR-3183, hsa-miR-3184-3p, hsa-miR-3184-5p, hsa-miR-3185, hsa-miR-3186-3p,
hsa-miR-3186-5p, hsa-miR-3187-3p, hsa-miR-3187-5p, hsa-miR-3188, hsa-miR-3189-3p, hsa-miR-3189-5p, hsa-miR-3190-3p, hsa-miR-3190-5p, hsa-miR-3191-3p, hsa-miR-3191-5p, hsa-miR-3192-3p, hsa-miR-3192-5p, hsa-miR-3194-3p, hsa-miR-3194-5p, hsa-miR-3196, hsa-miR-3197, hsa-miR-3198, hsa-miR-3199, hsa-miR-32-3p, hsa-miR-32-5p, hsa-miR-3200-5p, hsa-miR-3202, hsa-miR-320a-3p, hsa-miR-320b, hsa-miR-320c,
hsa-miR-320d, hsa-miR-320e, hsa-miR-323a-3p, hsa-miR-323a-5p, hsa-miR-323b-3p, hsa-miR-323b-5p, hsa-miR-324-3p, hsa-miR-324-5p, hsa-miR-325, hsa-miR-326, hsa-miR-328-3p, hsa-miR-328-5p, hsa-miR-329-3p, hsa-miR-329-5p, hsa-miR-330-3p, hsa-miR-330-5p, hsa-miR-331-3p, hsa-miR-331-5p, hsa-miR-335-3p, hsa-miR-335-5p, hsa-miR-337-3p, hsa-miR-338-3p, hsa-miR-338-5p, hsa-miR-339-3p, hsa-miR-339-5p,
hsa-miR-33a-3p, hsa-miR-33a-5p, hsa-miR-33b-3p, hsa-miR-33b-5p, hsa-miR-340-3p, hsa-miR-340-5p, hsa-miR-342-3p, hsa-miR-342-5p, hsa-miR-345-3p, hsa-miR-345-5p, hsa-miR-346, hsa-miR-34a-3p, hsa-miR-34a-5p, hsa-miR-34b-3p, hsa-miR-34b-5p, hsa-miR-34c-3p, hsa-miR-34c-5p, hsa-miR-3529-3p, hsa-miR-3529-5p, hsa-miR-3605-5p, hsa-miR-3606-3p, hsa-miR-3606-5p, hsa-miR-3609, hsa-miR-361-3p, hsa-miR-361-5p,
hsa-miR-3612, hsa-miR-3613-3p, hsa-miR-3613-5p, hsa-miR-3614-3p, hsa-miR-3614-5p, hsa-miR-3615, hsa-miR-3616-3p, hsa-miR-3616-5p, hsa-miR-3617-3p, hsa-miR-3617-5p, hsa-miR-3619-3p, hsa-miR-3619-5p, hsa-miR-362-3p, hsa-miR-362-5p, hsa-miR-3620-3p, hsa-miR-3620-5p, hsa-miR-3622a-3p, hsa-miR-3622a-5p, hsa-miR-3622b-3p, hsa-miR-3622b-5p, hsa-miR-363-3p, hsa-miR-363-5p, hsa-miR-3646, hsa-miR-3650, hsa-miR-3651,
hsa-miR-3652, hsa-miR-3654, hsa-miR-3655, hsa-miR-3657, hsa-miR-3658, hsa-miR-365a-3p, hsa-miR-365a-5p, hsa-miR-365b-3p, hsa-miR-365b-5p, hsa-miR-3660, hsa-miR-3661, hsa-miR-3662, hsa-miR-3663-3p, hsa-miR-3663-5p, hsa-miR-3664-3p, hsa-miR-3664-5p, hsa-miR-3665, hsa-miR-3666, hsa-miR-3667-3p, hsa-miR-3667-5p, hsa-miR-3668, hsa-miR-367-3p, hsa-miR-367-5p, hsa-miR-3670, hsa-miR-3671,
hsa-miR-3672, hsa-miR-3674, hsa-miR-3675-3p, hsa-miR-3675-5p, hsa-miR-3677-5p, hsa-miR-3678-3p, hsa-miR-3679-3p, hsa-miR-3679-5p, hsa-miR-3680-3p, hsa-miR-3680-5p, hsa-miR-3681-3p, hsa-miR-3682-3p, hsa-miR-3683, hsa-miR-3685, hsa-miR-3686, hsa-miR-3688-3p, hsa-miR-3688-5p, hsa-miR-3689a-3p, hsa-miR-3689a-5p, hsa-miR-3689b-3p, hsa-miR-3689b-5p, hsa-miR-3689c, hsa-miR-3689d, hsa-miR-3689e, hsa-miR-3689f,
hsa-miR-369-3p, hsa-miR-369-5p, hsa-miR-3690, hsa-miR-3691-3p, hsa-miR-3691-5p, hsa-miR-3692-3p, hsa-miR-3692-5p, hsa-miR-370-3p, hsa-miR-370-5p, hsa-miR-3714, hsa-miR-371a-3p, hsa-miR-371a-5p, hsa-miR-371b-3p, hsa-miR-371b-5p, hsa-miR-372-3p, hsa-miR-372-5p, hsa-miR-373-3p, hsa-miR-373-5p, hsa-miR-374a-3p, hsa-miR-374a-5p, hsa-miR-374b-3p, hsa-miR-374b-5p, hsa-miR-374c-3p, hsa-miR-374c-5p, hsa-miR-375-3p,
hsa-miR-376a-2-5p, hsa-miR-376a-3p, hsa-miR-376a-5p, hsa-miR-376b-3p, hsa-miR-376b-5p, hsa-miR-376c-3p, hsa-miR-376c-5p, hsa-miR-377-3p, hsa-miR-377-5p, hsa-miR-378a-3p, hsa-miR-378a-5p, hsa-miR-378b, hsa-miR-378c, hsa-miR-378d, hsa-miR-378e, hsa-miR-378f, hsa-miR-378g, hsa-miR-378h, hsa-miR-378i, hsa-miR-378j, hsa-miR-379-3p, hsa-miR-379-5p, hsa-miR-380-3p, hsa-miR-381-3p, hsa-miR-381-5p,
hsa-miR-382-3p, hsa-miR-382-5p, hsa-miR-383-3p, hsa-miR-383-5p, hsa-miR-384, hsa-miR-3907, hsa-miR-3908, hsa-miR-3909, hsa-miR-3910, hsa-miR-3911, hsa-miR-3912-5p, hsa-miR-3913-3p, hsa-miR-3913-5p, hsa-miR-3914, hsa-miR-3915, hsa-miR-3916, hsa-miR-3918, hsa-miR-3919, hsa-miR-3920, hsa-miR-3921, hsa-miR-3922-3p, hsa-miR-3922-5p, hsa-miR-3923, hsa-miR-3924, hsa-miR-3925-3p,
hsa-miR-3925-5p, hsa-miR-3926, hsa-miR-3927-3p, hsa-miR-3927-5p, hsa-miR-3928-3p, hsa-miR-3928-5p, hsa-miR-3929, hsa-miR-3934-3p, hsa-miR-3934-5p, hsa-miR-3935, hsa-miR-3936, hsa-miR-3937, hsa-miR-3938, hsa-miR-3939, hsa-miR-3940-3p, hsa-miR-3940-5p, hsa-miR-3941, hsa-miR-3942-3p, hsa-miR-3942-5p, hsa-miR-3943, hsa-miR-3944-5p, hsa-miR-3945, hsa-miR-3960, hsa-miR-3972, hsa-miR-3973,
hsa-miR-3974, hsa-miR-3975, hsa-miR-3976, hsa-miR-3977, hsa-miR-3978, hsa-miR-409-3p, hsa-miR-409-5p, hsa-miR-410-3p, hsa-miR-410-5p, hsa-miR-411-3p, hsa-miR-411-5p, hsa-miR-412-3p, hsa-miR-421, hsa-miR-422a, hsa-miR-423-3p, hsa-miR-423-5p, hsa-miR-424-5p, hsa-miR-425-5p, hsa-miR-4251, hsa-miR-4252, hsa-miR-4253, hsa-miR-4254, hsa-miR-4255, hsa-miR-4256, hsa-miR-4257,
hsa-miR-4258, hsa-miR-4259, hsa-miR-4260, hsa-miR-4261, hsa-miR-4262, hsa-miR-4263, hsa-miR-4264, hsa-miR-4265, hsa-miR-4266, hsa-miR-4267, hsa-miR-4268, hsa-miR-4269, hsa-miR-4270, hsa-miR-4271, hsa-miR-4272, hsa-miR-4273, hsa-miR-4275, hsa-miR-4276, hsa-miR-4277, hsa-miR-4278, hsa-miR-4279, hsa-miR-4280, hsa-miR-4281, hsa-miR-4282, hsa-miR-4283,
hsa-miR-4284, hsa-miR-4286, hsa-miR-4287, hsa-miR-4288, hsa-miR-4289, hsa-miR-429, hsa-miR-4290, hsa-miR-4291, hsa-miR-4292, hsa-miR-4293, hsa-miR-4294, hsa-miR-4295, hsa-miR-4296, hsa-miR-4297, hsa-miR-4298, hsa-miR-4299, hsa-miR-4300, hsa-miR-4301, hsa-miR-4302, hsa-miR-4303, hsa-miR-4304, hsa-miR-4305, hsa-miR-4306, hsa-miR-4307, hsa-miR-4308,
hsa-miR-4309, hsa-miR-431-5p, hsa-miR-4310, hsa-miR-4311, hsa-miR-4312, hsa-miR-4313, hsa-miR-4314, hsa-miR-4316, hsa-miR-4318, hsa-miR-4319, hsa-miR-432-3p, hsa-miR-4320, hsa-miR-4322, hsa-miR-4323, hsa-miR-4324, hsa-miR-4325, hsa-miR-4326, hsa-miR-4327, hsa-miR-4328, hsa-miR-4329, hsa-miR-433-3p, hsa-miR-433-5p, hsa-miR-4330, hsa-miR-4418, hsa-miR-4420,
hsa-miR-4421, hsa-miR-4422, hsa-miR-4423-3p, hsa-miR-4423-5p, hsa-miR-4424, hsa-miR-4425, hsa-miR-4426, hsa-miR-4427, hsa-miR-4428, hsa-miR-4429, hsa-miR-4430, hsa-miR-4432, hsa-miR-4433a-3p, hsa-miR-4433b-3p, hsa-miR-4433b-5p, hsa-miR-4434, hsa-miR-4435, hsa-miR-4436a, hsa-miR-4436b-3p, hsa-miR-4436b-5p, hsa-miR-4437, hsa-miR-4438, hsa-miR-4439, hsa-miR-4440, hsa-miR-4441,
hsa-miR-4443, hsa-miR-4444, hsa-miR-4445-3p, hsa-miR-4445-5p, hsa-miR-4446-3p, hsa-miR-4446-5p, hsa-miR-4447, hsa-miR-4448, hsa-miR-4450, hsa-miR-4451, hsa-miR-4452, hsa-miR-4453, hsa-miR-4454, hsa-miR-4455, hsa-miR-4456, hsa-miR-4457, hsa-miR-4458, hsa-miR-4463, hsa-miR-4464, hsa-miR-4465, hsa-miR-4466, hsa-miR-4467, hsa-miR-4468, hsa-miR-4469, hsa-miR-4470,
hsa-miR-4471, hsa-miR-4472, hsa-miR-4473, hsa-miR-4474-3p, hsa-miR-4474-5p, hsa-miR-4475, hsa-miR-4476, hsa-miR-4477a, hsa-miR-4477b, hsa-miR-4478, hsa-miR-4479, hsa-miR-448, hsa-miR-4480, hsa-miR-4481, hsa-miR-4482-5p, hsa-miR-4483, hsa-miR-4484, hsa-miR-4485-5p, hsa-miR-4486, hsa-miR-4487, hsa-miR-4488, hsa-miR-4489, hsa-miR-4490, hsa-miR-4491, hsa-miR-4492,
hsa-miR-4493, hsa-miR-4494, hsa-miR-4495, hsa-miR-4496, hsa-miR-4497, hsa-miR-4498, hsa-miR-4499, hsa-miR-449a, hsa-miR-449b-3p, hsa-miR-449b-5p, hsa-miR-449c-5p, hsa-miR-4500, hsa-miR-4502, hsa-miR-4503, hsa-miR-4504, hsa-miR-4505, hsa-miR-4506, hsa-miR-4507, hsa-miR-4508, hsa-miR-4509, hsa-miR-450a-1-3p, hsa-miR-450a-2-3p, hsa-miR-450a-5p, hsa-miR-450b-3p, hsa-miR-450b-5p,
hsa-miR-4510, hsa-miR-4511, hsa-miR-4512, hsa-miR-4513, hsa-miR-4514, hsa-miR-4516, hsa-miR-4517, hsa-miR-4518, hsa-miR-4519, hsa-miR-451a, hsa-miR-451b, hsa-miR-452-3p, hsa-miR-452-5p, hsa-miR-4521, hsa-miR-4522, hsa-miR-4524a-3p, hsa-miR-4524a-5p, hsa-miR-4524b-3p, hsa-miR-4524b-5p, hsa-miR-4525, hsa-miR-4526, hsa-miR-4527, hsa-miR-4528, hsa-miR-4529-5p, hsa-miR-4530,
hsa-miR-4531, hsa-miR-4533, hsa-miR-4534, hsa-miR-4536-3p, hsa-miR-4536-5p, hsa-miR-4537, hsa-miR-4538, hsa-miR-4539, hsa-miR-454-3p, hsa-miR-454-5p, hsa-miR-455-3p, hsa-miR-455-5p, hsa-miR-4632-3p, hsa-miR-4632-5p, hsa-miR-4633-3p, hsa-miR-4633-5p, hsa-miR-4635, hsa-miR-4636, hsa-miR-4638-3p, hsa-miR-4638-5p, hsa-miR-4639-3p, hsa-miR-4639-5p, hsa-miR-4640-3p, hsa-miR-4640-5p, hsa-miR-4641,
hsa-miR-4642, hsa-miR-4643, hsa-miR-4644, hsa-miR-4645-3p, hsa-miR-4645-5p, hsa-miR-4646-5p, hsa-miR-4647, hsa-miR-4648, hsa-miR-4649-3p, hsa-miR-4649-5p, hsa-miR-4650-3p, hsa-miR-4650-5p, hsa-miR-4651, hsa-miR-4652-3p, hsa-miR-4652-5p, hsa-miR-4653-3p, hsa-miR-4653-5p, hsa-miR-4654, hsa-miR-4656, hsa-miR-4657, hsa-miR-4658, hsa-miR-4659a-3p, hsa-miR-4659a-5p, hsa-miR-4659b-3p, hsa-miR-4659b-5p,
hsa-miR-466, hsa-miR-4660, hsa-miR-4661-3p, hsa-miR-4662a-3p, hsa-miR-4662a-5p, hsa-miR-4662b, hsa-miR-4663, hsa-miR-4664-5p, hsa-miR-4665-3p, hsa-miR-4665-5p, hsa-miR-4666a-3p, hsa-miR-4666a-5p, hsa-miR-4666b, hsa-miR-4667-3p, hsa-miR-4667-5p, hsa-miR-4668-3p, hsa-miR-4668-5p, hsa-miR-4669, hsa-miR-4670-3p, hsa-miR-4670-5p, hsa-miR-4671-3p, hsa-miR-4671-5p, hsa-miR-4672, hsa-miR-4673, hsa-miR-4674,
hsa-miR-4675, hsa-miR-4676-3p, hsa-miR-4676-5p, hsa-miR-4677-3p, hsa-miR-4677-5p, hsa-miR-4678, hsa-miR-4679, hsa-miR-4680-3p, hsa-miR-4680-5p, hsa-miR-4681, hsa-miR-4682, hsa-miR-4683, hsa-miR-4684-3p, hsa-miR-4684-5p, hsa-miR-4685-3p, hsa-miR-4685-5p, hsa-miR-4686, hsa-miR-4687-3p, hsa-miR-4687-5p, hsa-miR-4688, hsa-miR-4689, hsa-miR-4690-3p, hsa-miR-4690-5p, hsa-miR-4691-3p, hsa-miR-4691-5p,
hsa-miR-4692, hsa-miR-4693-3p, hsa-miR-4693-5p, hsa-miR-4694-3p, hsa-miR-4695-3p, hsa-miR-4695-5p, hsa-miR-4696, hsa-miR-4697-3p, hsa-miR-4697-5p, hsa-miR-4698, hsa-miR-4699-3p, hsa-miR-4699-5p, hsa-miR-4700-3p, hsa-miR-4700-5p, hsa-miR-4701-3p, hsa-miR-4701-5p, hsa-miR-4703-3p, hsa-miR-4703-5p, hsa-miR-4704-3p, hsa-miR-4704-5p, hsa-miR-4705, hsa-miR-4706, hsa-miR-4707-3p, hsa-miR-4708-3p, hsa-miR-4708-5p,
hsa-miR-4709-3p, hsa-miR-4709-5p, hsa-miR-4710, hsa-miR-4711-3p, hsa-miR-4711-5p, hsa-miR-4712-3p, hsa-miR-4713-3p, hsa-miR-4713-5p, hsa-miR-4714-3p, hsa-miR-4714-5p, hsa-miR-4715-3p, hsa-miR-4715-5p, hsa-miR-4716-3p, hsa-miR-4716-5p, hsa-miR-4717-3p, hsa-miR-4717-5p, hsa-miR-4719, hsa-miR-4720-3p, hsa-miR-4720-5p, hsa-miR-4721, hsa-miR-4722-3p, hsa-miR-4722-5p, hsa-miR-4723-3p, hsa-miR-4723-5p, hsa-miR-4724-3p
